Organism: Canis lupus familiaris
Source: Gene Ontology annotations
Aspect: cellular component
Evidence codes: IEA electronic annotation

Genes annotated directly (1):
- MPP4 (MAGUK p55 scaffold protein 4): located in, IEA

GO term: rod spherule
A specialized neuron projection which is the site of synaptic transmission produced by retinal rod cells. Rod spherules are small round enlargements of the axon (3-5 micrometers diameter) or even extensions of the cell body.
Identifier: GO:0044317
Synonyms: rod cell spherule; rod photoreceptor spherule
Parent terms: is a neuron projection
